microRNA set: regulation of locomotion involved in locomotory behavior (GO:0090325)
Species: Mus musculus
Database: miEAA, GO Annotations indirect mature

microRNAs (3):
- mmu-miR-324-3p
- mmu-miR-124-3p
- mmu-let-7d-5p
